diagonal muscle
Caenorhabditis elegans, WormBase anatomy annotations

specialized muscle in the male.

Identifier: WBbt:0005815
Parent terms: is a male-specific; is a non-striated muscle; is a muscle of the reproductive system; is a body muscle cell

Genes expressed here (35):
- cdc-25.2 (M-phase inducer phosphatase;M-phase inducer phosphatase cdc-25.2): WBPaper00050501
- shl-1 (BTB domain-containing protein): WBPaper00028359
- sorb-1 (SH3 domain-containing protein;Sorbin and SH3 domain-containing protein 1 homolog): WBPaper00053155
- goa-1 (Guanine nucleotide-binding protein G(o) subunit alpha): WBPaper00002142
- egl-5 (Homeobox protein egl-5): WBPaper00003426
- itr-1 (Inositol 1,4,5-trisphosphate receptor itr-1): WBPaper00026608
- lin-39 (Homeobox protein lin-39): WBPaper00032330
- unc-63 (Acetylcholine receptor subunit alpha-type unc-63): WBPaper00038246
- rcan-1 (Calcipressin-like protein): WBPaper00005829
- unc-15 (Paramyosin): uncertain, WBPaper00001014
- unc-103 (Cyclic nucleotide-binding domain-containing protein;Potassium voltage-gated channel unc-103): uncertain, WBPaper00027020
- egl-8 (1-phosphatidylinositol 4,5-bisphosphate phosphodiesterase;1-phosphatidylinositol 4,5-bisphosphate phosphodiesterase beta egl-8;Phosphoinositide phospholipase C): WBPaper00026608
- lev-11 (Levamisole resistant protein 11;Tropomyosin;Tropomyosin isoforms a/b/d/f;Tropomyosin isoforms c/e): WBPaper00002237
- cln-3.1 (Battenin): WBPaper00027030
- unc-38 (Acetylcholine receptor subunit alpha-type unc-38): WBPaper00038246 | uncertain, WBPaper00029114
- swm-1 (Serine protease inhibitor swm-1): WBPaper00055797
- F25H8.16 (ncRNA): WBPaper00053777
- plx-1 (Sema domain-containing protein): WBPaper00013415
- myo-3 (Myosin-3): uncertain, WBPaper00001014
- etr-1 (RRM domain-containing protein): WBPaper00003747
- mab-23 (DM domain-containing protein mab-23): uncertain, WBPaper00005463
- unc-53 (Adapter protein unc-53;Calponin-homology (CH) domain-containing protein): WBPaper00005353
- cwn-1 (Protein Wnt-1): WBPaper00045644
- unc-68 (Ryanodine receptor): WBPaper00003239 | uncertain, WBPaper00005595
- ace-1 (Acetylcholinesterase 1): WBPaper00003620
- nlg-1 (Carboxylesterase type B domain-containing protein;Neuroligin-1): WBPaper00053577
- ncs-4 (EF-hand domain-containing protein): WBPaper00046422
- ceh-13 (Homeobox protein ceh-13): WBPaper00032330
- ser-2 (G-protein coupled receptors family 1 profile domain-containing protein;Tyramine receptor Ser-2): WBPaper00006180
- tni-3 (Troponin I 3): WBPaper00006358
- gsa-1 (Guanine nucleotide-binding protein G(s) subunit alpha): WBPaper00002864
- smp-1 (Sema domain-containing protein;Semaphorin-1A): WBPaper00005258
- ten-1 (EGF-like domain-containing protein;Teneurin-1;Tox-GHH domain-containing protein): WBPaper00025239
- unc-27 (Troponin I 2): WBPaper00027335
- unc-45 (UNC-45/Cro1/She4 central domain-containing protein): WBPaper00003423; WBPaper00003891
